Transcription factor: ZNF627 (zinc finger protein 627)
Species: Homo sapiens
Database: ChEA3 tissue library, muscle
Content: genes co-expressed with the factor in samples of this tissue

Co-expressed genes (300):
ZNF12, GDI2, KIAA1586, CTDSPL2, PPP4R2, DDX50, CAND1, SINHCAF, ZNF260, MIB1, KDM5B, ZNF286A, REST, ARL5B, SMARCAD1, ZIK1, N4BP2, ZNF184, ATF2, LEMD3, APPBP2, ZSCAN12, CTNNB1, CEP57, PLEKHA8,
RNMT, COPB1, SS18, ACTR8, SIKE1, ZNF134, PANK3, RNF2, MEX3C, SLC39A10, ZNF614, ADNP2, PJA2, SRBD1, ZNF730, ELMOD2, TMEM183A, BBX, LSM11, TCEAL8, CDC42, ITCH, LDAH, SMAD5, NUDT21,
G2E3, COMMD2, KLHL9, VPS35, XRN2, ZNF468, KDM1A, CDC23, HNRNPLL, ARRDC3, WDR48, SUCO, ZMYM2, CMTR2, MARCHF7, EIF3E, AZIN1, ZNF697, MAP3K1, SPIN1, ZNF625, TMEM167A, BTBD10, DIPK2A, NRAS,
CPSF3, CREB1, VGLL4, EIF3M, POT1, PAFAH1B2, ZFR, ZNF649, CAPRIN1, RLF, SAMTOR, PPP4R1, RO60, ZDHHC20, MSANTD3-TMEFF1, ASB7, ZNF254, PIBF1, PABPC5, PELO, CSNK1G3, ASCC3, XPNPEP1, HSPA13, SF3B1,
SGPL1, XRCC5, STARD3NL, SLC39A9, EXOC5, TP53BP1, TRUB1, SP3, ZNF518B, ZBTB5, ZMYM1, DCTN5, MSANTD4, TRPC1, H3C11, ZNF613, DHX15, CSNK1A1, DNAJB14, ABHD13, TBCEL, PDE10A, THG1L, FRS2, VIPAS39,
HS2ST1, RYK, DIP2B, FANCF, YEATS2, MATR3, KCNMB4, ZNF816, LRRC40, H4C11, APAF1, BBS12, NECAP1, TOPORS, ZBTB34, AQR, RLIM, MAPK6, EIF2S3, CERS6, KIF2A, POLR2B, H2BC5, NUDCD1, MSH6,
RAP2A, PJA1, WRN, NAP1L1, COG3, GNB4, SENP1, R3HCC1L, RBM12, FBXO8, CTD-3138B18.4, SET, FAM169A, SCYL2, ZNF525, ZNF561, ZC2HC1A, ARFIP1, UBXN7, RPL17, CEP120, TGIF2, SEPTIN7, ZNF35, NONO,
PKN2, PRPSAP2, MIS18BP1, OBI1, STT3B, ZNF702P, NAB1, TIGD2, CEP170, ARHGAP42, HNRNPC, H2AC21, GTF2B, RAB11A, PLAG1, ATP7A, PDCL, SSR3, CFAP20, NFXL1, DNAAF2, COG6, ACBD3, TM9SF2, ZNF329,
PRKCI, KDM5A, DIABLO, CLTC, MEX3A, TASOR, SCRN1, CDK14, ETNK1, NUP58, DCP2, ZNF749, BBS10, ZCCHC7, SMARCA5, NSD3, KLHL11, SKIL, ZNF223, TARS1, TDG, ZNF28, ZNF322, MAP9, RYBP,
EFNA4, VIRMA, CANX, PSD3, RHOBTB3, SOX4, TMEM41B, AJUBA, RFC1, RTCB, RAP1GDS1, ZUP1, DPY19L4, IGF2BP3, H3C2, GNAI3, HMGB2, PAPSS1, CDK19, LCA5, TMED10, BACH1, TRIQK, ZNF22, ZSCAN9,
LDHB, LRRC1, RP11-382A20.3, ZNF277, XPO1, PGM2, PABPC4L, TET1, SLC71A1, P4HA1, MLLT3, TMEM87A, GMPS, KNSTRN, ARL6IP1, BUB1, TRAFD1, ZNF112, TMED7, HLTF, IGF2BP1, ZNF544, SRSF3, TGFBR1, TRIT1,
H2BC9, PMS1, CAPZA1, PRELID2, ZNF227, H1-3, SUDS3, KIAA0753, COPB2, ZNF311, ZBTB41, RP11-598P20.3, ZNF69, H4C5, CDK6, TMEM39A, CCNG1, FOCAD, CPNE3, ATF6, FNDC3A, ZFP30, CCNC, ARMCX2, KIF20A
